NRG4 (Homo sapiens): relations recorded in curated interaction databases

NRG4 interacts with CISD2 (IntAct/BioGRID) [PMID 32296183]; CREB3 (IntAct/BioGRID) [PMID 21516116]; ERBB4 (HPRD) [PMID 10348342]; ERGIC3 (IntAct/BioGRID) [PMID 32296183]; FATE1 (IntAct/BioGRID) [PMID 21516116, 25416956, 32296183]; LHFPL5 (IntAct/BioGRID) [PMID 32296183].